Disease: Hearing Loss, Cisplatin-Induced
Species: Rattus norvegicus
Database: Rat Genome Database disease ontology annotations
Description: Hearing loss due to the toxic effects of the anti-cancer drug cisplatin upon the auditory hair cells of the cochlea.
Identifier: DOID:9004673
Synonyms: CIHL; cisplatin-induced ototoxicity
Parent terms: is a drug-induced hearing loss; is a sensorineural hearing loss
Evidence codes: IEP expression pattern; ISO sequence orthology

Genes annotated directly (4):
- Gsk3b (glycogen synthase kinase 3 beta): treatment, ISO PMID:19666099
- Cat (catalase): IEP PMID:10220857
- Camk2b (calcium/calmodulin-dependent protein kinase II beta): treatment, IEP PMID:23558232
- Camk2a (calcium/calmodulin-dependent protein kinase II alpha): treatment, IEP PMID:23558232
